PMC9597514-mmc2.xlsx-DOWN FC 2-Table S1 Differential Expression Analysis Of A549-ORF7a Vs A549 Cells Related To Figure 3 And Figure S2
Homo sapiens, Enrichr library Rummagene signatures

Study: PMC9597514
Set type: gene sets mined from supplementary tables of open-access papers
Resource: https://rummagene.com/

Labelled down (624):
A1BG ABAT ABCA1 ABCA12 ABCA4 ABCB6 ABCG1 ABCG2 ACSS3 ACVRL1 ADAMTS12 ADGRD1 ADGRE2 ADGRE5 ADGRF3 ADIPOR2 ADM2 ADPRH ADRB1 AGBL2 AGFG2 AKAP17A AKAP17BP ALDOC ALKBH6
ALS2CL AMOTL1 ANGPTL4 ANK1 ANK3 ANKRD1 ANKRD2 ANKRD33B ANKRD34A ANKRD61 ANO9 APOD AQP3 AQP7 AQP7B AQP7P3 ARHGAP31 ARHGAP8 ARHGDIB ARHGEF2 ARHGEF4 ARHGEF5 ARMCX1 ARRB1 ASB14
ASNS ASPDH AURKC B3GALNT1 B3GNT7 BANP BATF2 BCAS1 BCL6 BICDL1 BIN2 BNC1 BPIFB1 BTG2 C5 C5AR2 CACNG6 CACNG7 CALB2 CALHM2 CAPN8 CARD14 CARMIL3 CASTOR1 CAVIN2
CAVIN3 CCDC87 CCL26 CCN4 CCNB3 CCNG2 CD7 CD82 CDH17 CDH19 CDH5 CDH7 CDHR1 CDHR4 CDKL5 CEACAM1 CEACAM5 CEACAM6 CEACAM7 CELF5 CEMIP CES1 CES1P1 CFAP57 CGN
CGNL1 CHAC1 CHAD CHKB CHRD CHST5 CHST6 CLDN4 CLDN7 CLEC2D CLIC3 CLU COL12A1 COL22A1 COL26A1 COL3A1 COL5A2 COL9A3 CORO6 CP CPN1 CPT1B CRACDL CRACR2A CRACR2B
CREB3L1 CRTAC1 CSDC2 CSF1 CSF2RA CSMD3 CSTA CX3CL1 CXCR4 CYP19A1 CYP1B1 CYP26A1 CYP2F1 CYP2F2P CYP4F3 DCAF12L1 DCAF12L2 DDX3Y DENND2D DEPTOR DGKA DIO2 DLGAP1 DLL4 DNAI3
DNASE1 DOK7 DPEP1 DRP2 DSCAML1 DSP DTX1 DUOX1 DUSP6 EBF4 EDA2R EFEMP1 EGF EIF1AX EIF1AY ELN EMP1 ENPP4 EOMES EPB41L4A EPHB3 EPN3 EXPH5 F7 FAAH
FAM117A FAM167B FAM221A FAM227A FAM227B FAM43B FAM78A FBLN2 FBLN5 FBLN7 FBN1 FBXL7 FBXO2 FBXO27 FCGBP FER1L6 FGF17 FGFBP1 FHL1 FILIP1 FLNB FLNC FLRT3 FMN1 FMO5
FOXA3 FOXG1 FRMD3 FRRS1L FXYD7 G0S2 GABARAPL1 GABARAPL3 GABRA3 GATA3 GATA5 GDA GDF15 GDPD5 GGN GIPR GJB3 GJB4 GLDN GLI1 GNRH1 GPR137C GPR162 GPR37L1 GPRC5A
GPX2 GREB1 GRHL3 GSN GSPT2 GSTM2 HACD4 HAP1 HCAR1 HDAC5 HEATR5A HES2 HES7 HHIPL1 HHIPL2 HOXB2 HOXB3 HOXB4 HOXC10 HOXC11 HOXC13 HSPA2 HTR1B HTR1F HTRA3
HYAL1 ICAM1 ID4 IFFO1 IFIT1 IFIT1B IFIT2 IGDCC4 IGF2 IGSF11 ITGA10 ITGA11 ITGA2B ITGAL ITGB2 ITGB3 ITGB8 ITGBL1 ITPKB ITPR2 JCAD JMJD7-PLA2G4B JPH2 JUP KCNB1
KCNIP2 KCNJ11 KCNK15 KCNMB4 KCNN1 KCNN4 KCTD14 KCTD16 KDM5D KHDC4 KIF17 KIF1A KIF21B KIRREL2 KLB KLHL3 KLHL30 KRABD5 KRT15 KRT4 KRT83 KRTAP4-1 KY LAMA3 LAMB2
LAMB3 LCN12 LCN2 LDLRAD4 LENG8 LGR6 LIMA1 LIPH LPAR5 LPCAT2 LRG1 LRP1 LRRK2 LYL1 LYNX1 LYNX1-SLURP2 MAP2 MAP3K12 MARCHF1 MATN3 MB MCF2L MERTK MGAM MGAT3
MILR1 MMP14 MMP2 MMP9 MPP1 MRC2 MSLN MST1 MST1L MUC1 MUC3A MUC3B MYL9 MYO1A MYOCD MZB1 NAPSA NCMAP NEBL NES NHERF4 NIBAN1 NID2 NINJ2 NIPSNAP3A
NIPSNAP3B NKX2-8 NLGN3 NLGN4X NLGN4Y NOL12 NOMO1 NOMO2 NOMO3 NOS1 NOTCH3 NOX1 NOXA1 NPHS1 NPY2R NRG4 NTF4 NTN1 NUPR1 NYAP1 NYNRIN OASL OAZ3 ODAD1 OGFOD2
OLFML2A OLR1 OSBPL7 OTUB2 OVGP1 P2RX6 PAQR7 PARM1 PCDH1 PCDH17 PCDHA10 PCDHAC1 PCDHGA1 PCDHGA5 PCDHGB5 PCDHGB6 PDE11A PDE1A PFDN5 PHF1 PHOSPHO1 PIANP PIK3IP1 PILRB PIP5KL1
PKD1L2 PLA1A PLA2G4B PLA2R1 PLAC8 PLBD1 PLCD4 PLCXD1 PLCXD3 PLEKHA4 PLEKHH2 PLIN4 PLPP7 PLSCR4 PLXNA2 PLXNA4 PLXNC1 PPEF1 PPL PPP1R14D PPP2R5B PRDX2 PRKCB PRKCG PRODH
PRR36 PRRT1B PRRT2 PRRX2 PRSS35 PRSS36 PSAPL1 PSG1 PSG3 PSG4 PSG6 PSG7 PSG8 PSG9 PTAFR PTH1R PTPRH PTPRN2 PVRIG PYCARD QPRT RAB17 RAB26 RAB37 RAB39A
RAG1 RAP1GAP2 RAPGEF3 RASA4 RASA4B RASAL1 RASGEF1A RASGRP2 RASGRP3 RASL11A RBFOX3 RCOR2 RGCC RHBDL2 RHBG RHOD RIC3 RIPPLY3 RNASE1 RNF144B RPS4X RSRP1 RXFP4 S100A1 SALL4
SAMD9L SAT1 SBK2 SCARA5 SCNN1B SDK2 SDR42E1 SEC31B SECTM1 SEMA4G SERPINA5 SERPINI1 SESN3 SETBP1 SFRP5 SGSM3 SH2D5 SH3BP2 SH3PXD2A SH3TC2 SIX3 SKIC2 SLC13A2 SLC1A7 SLC22A15
SLC28A2 SLC4A11 SLC52A1 SLC52A2 SLC52A3 SLC5A5 SLC6A12 SLC6A16 SLC9A2 SLCO2B1 SLCO4C1 SLFN5 SLFNL1 SLITRK6 SMAGP SMPDL3B SNCG SNED1 SORBS2 SORL1 SOX13 SOX21 SOX9 SPARC SPDEF
SPON2 SPRED3 SPTBN4 SPTLC3 SRGAP3 SSC5D SSPN ST6GALNAC1 STAG3 STON1 STON1-GTF2A1L STRADA SULT1A1 SULT1A2 SULT1A3 SULT1A4 SUSD2 SYNE4 SYNGR3 SYNGR4 SYNRG SYT1 SYT17 TCP11L2 TDRD5
TF TGFBR3 TIGAR TINCR TJP2 TJP3 TMEM130 TMEM139 TMEM154 TMEM171 TMEM45B TMPRSS6 TMSB4X TNFRSF10A TNFRSF10B TNFRSF10C TNFRSF10D TNFSF10 TNNC1 TOGARAM2 TP53I11 TP53INP1 TRPM2 TRPM8 TSPAN1
TSPYL2 TUBAL3 UPK1B UPK3B USP9Y UTY VAMP1 VAMP8 VEPH1 VIL1 VSIG1 VTCN1 VTN VWA5A WNT9A XKRX YPEL2 YPEL4 ZDHHC11 ZDHHC11B ZFC3H1 ZFHX2 ZFP14 ZFP3 ZFPM2
ZG16B ZNF117 ZNF221 ZNF284 ZNF354C ZNF420 ZNF429 ZNF467 ZNF490 ZNF585A ZNF585B ZNF595 ZNF606 ZNF708 ZNF716 ZNF718 ZNF726 ZNF728 ZNF732 ZNF790 ZNF878 ZNF880 ZNF90 ZSCAN18
